GO term: T-helper 2 cell activation
Species: Homo sapiens
Database: Gene Ontology annotations
Description: The change in morphology and behavior of a T helper 2 cell resulting from exposure to a mitogen, cytokine, chemokine, cellular ligand, or an antigen for which it is specific.
Identifier: GO:0035712
Synonyms: Th2 cell activation
Parent terms: is a CD4-positive, alpha-beta T cell activation
Aspect: biological process
Evidence codes: ISS sequence or structural similarity

Genes annotated directly (1):
- TNFSF4 (TNF superfamily member 4): involved in, ISS
